# Charcot-Marie-tooth disease axonal type 2MM

Organism: Rattus norvegicus
Source: Rat Genome Database disease ontology annotations
Evidence codes: ISO sequence orthology

A Charcot-Marie-Tooth disease type 2 characterized by progressive sensorimotor polyneuropathy with age of onset between the first and fifth decade that has material basis in homozygous or compound heterozygous mutation in the COX18 gene on chromosome 4q13.

Genes annotated directly (1):
- Cox18 (cytochrome c oxidase assembly factor COX18): ISO from ClinVar; ISO from OMIM

Identifier: DOID:0070840
Synonyms: CMT2MM
Parent terms: is a Charcot-Marie-Tooth disease type 2; is a autosomal recessive disease
